Organism: Macaca mulatta
Source: Gene Ontology annotations
Aspect: biological process
Evidence codes: IEA electronic annotation

Genes annotated directly (3):
- PRL (prolactin): involved in, IEA
- PRLR (prolactin receptor): involved in, IEA
- RELA (RELA proto-oncogene, NF-kB subunit): involved in, IEA

GO term: prolactin signaling pathway
The series of molecular signals initiated by the binding of the peptide hormone prolactin to its receptor on the surface of a target cell, and ending with the regulation of a downstream cellular process, e.g. transcription.
Identifier: GO:0038161
Synonyms: PRL signaling pathway; prolactin-mediated signaling pathway
Parent terms: is a hormone-mediated signaling pathway; is a cytokine-mediated signaling pathway
